Gene set: PMC3025434__F1
Species: Homo sapiens
Database: Harmonizome dataset PFOCR Pathway Figure Associations 2024
Description: Simplified overview of the pathways involved in miRNA regulation of gene expression in addiction (Pathway Figure Optical Character Recognition, )
Study: PMC3025434
Link: https://pfocr.wikipathways.org/figures/PMC3025434__F1.html
Set type: pathway
Association: protein-pathway associations extracted from figures in published literature
Measurement: association by literature curation

Genes (11):
- AGO2 (argonaute RISC catalytic component 2)
- ATF2 (activating transcription factor 2)
- BDNF (brain derived neurotrophic factor)
- DROSHA (drosha ribonuclease III)
- MTOR (mechanistic target of rapamycin kinase)
- NRP2 (neuropilin 2)
- PER2 (period circadian regulator 2)
- PLAU (plasminogen activator, urokinase)
- RGS4 (regulator of G protein signaling 4)
- SEMA4C (semaphorin 4C)
- STAT4 (signal transducer and activator of transcription 4)
